LIFR
Homo sapiens, miEAA, miRTarBase mature

microRNAs (54):
hsa-miR-1-3p, hsa-miR-101-3p, hsa-miR-103a-2-5p, hsa-miR-1252-3p, hsa-miR-125a-5p, hsa-miR-125b-5p, hsa-miR-128-3p, hsa-miR-1296-5p, hsa-miR-132-3p, hsa-miR-144-3p, hsa-miR-184, hsa-miR-203a-3p, hsa-miR-21-5p, hsa-miR-212-3p, hsa-miR-216a-3p, hsa-miR-223-5p, hsa-miR-26b-3p, hsa-miR-27a-3p, hsa-miR-27b-3p, hsa-miR-30a-5p, hsa-miR-30b-5p, hsa-miR-30c-5p, hsa-miR-30d-5p, hsa-miR-30e-5p, hsa-miR-3120-3p,
hsa-miR-331-5p, hsa-miR-335-5p, hsa-miR-340-5p, hsa-miR-3614-3p, hsa-miR-3658, hsa-miR-3681-3p, hsa-miR-3692-3p, hsa-miR-3927-5p, hsa-miR-4304, hsa-miR-451b, hsa-miR-4635, hsa-miR-4678, hsa-miR-4760-3p, hsa-miR-4785, hsa-miR-4804-5p, hsa-miR-493-3p, hsa-miR-499a-3p, hsa-miR-5003-3p, hsa-miR-511-3p, hsa-miR-513a-5p, hsa-miR-526b-5p, hsa-miR-5697, hsa-miR-6083, hsa-miR-6126, hsa-miR-6864-5p,
hsa-miR-7-1-3p, hsa-miR-7-2-3p, hsa-miR-8060, hsa-miR-98-5p
